intracellular protein localization
Rattus norvegicus, Gene Ontology annotations

Any process in which a protein is transported to, or maintained in, a specific location.

Identifier: GO:0008104
Synonyms: cellular protein localisation; cellular protein localization; protein localisation
Parent terms: is a macromolecule localization
Child terms with annotated genes: intracellular protein transport (517); protein transport (790); protein import into peroxisome matrix, docking (5); protein localization to organelle (724); protein localization to cell surface (34); protein localization to phagophore assembly site (16); protein localization to myelin sheath abaxonal region (1); regulation of translation by machinery localization (1); asymmetric protein localization involved in cell fate determination (1); basal protein localization (1); apical protein localization (13); maintenance of protein location (64); protein insertion into membrane (52); protein localization involved in acrosome reaction (1); positive regulation of transcription by transcription factor localization (1); protein localization to somatodendritic compartment (1); protein localization to membrane (372); protein localization to cell division site (3); protein localization involved in establishment of planar polarity (1); protein localization to axon (12); protein localization to cell junction (119); protein localization to cell leading edge (4); protein localization to cytosolic proteasome complex (1); protein localization to perinuclear region of cytoplasm (8); protein localization to cell periphery (279)
Aspect: biological process
Further genes annotated only to more specific terms: 1457
Evidence codes: IBA biological aspect of ancestor; IDA direct assay; IEA electronic annotation; IMP mutant phenotype; ISO sequence orthology; ISS sequence or structural similarity

Genes annotated directly (6):
- Lrrk2 (leucine-rich repeat kinase 2): involved in, ISS (has input UniProtKB:P05132; occurs in dendrite; has input UniProtKB:P31324; occurs in dendrite); IEA; ISO
- Sumo2 (small ubiquitin-like modifier 2): involved in, IDA PMID:19850744
- Kcna1 (potassium voltage-gated channel subfamily A member 1): involved in, IDA PMID:10896669
- Ank2 (ankyrin 2): acts upstream of or within, ISO | involved in, IEA; ISO
- Ist1 (IST1 factor associated with ESCRT-III): involved in, IBA; IEA; ISO
- Cuta (cutA divalent cation tolerance homolog): involved in, IMP PMID:10954708; IEA; ISO

Genes annotated directly: involved in, ISS; ISO (9):
- Ahi1 (Abelson helper integration site 1)
- Doc2b (double C2 domain beta)
- Foxj1 (forkhead box J1)
- Lamtor1 (late endosomal/lysosomal adaptor, MAPK and MTOR activator 1)
- Lamtor1l1 (late endosomal/lysosomal adaptor, MAPK and MTOR activator 1 like 1)
- Phyhip (phytanoyl-CoA 2-hydroxylase interacting protein)
- Prpf19 (pre-mRNA processing factor 19)
- Rraga (Ras-related GTP binding A)
- Rragb (Ras-related GTP binding B)

Genes annotated directly: acts upstream of or within, ISO (100):
- Abl2 (ABL proto-oncogene 2, non-receptor tyrosine kinase)
- Ajuba (ajuba LIM protein)
- Akap10 (A-kinase anchoring protein 10)
- Als2 (alsin Rho guanine nucleotide exchange factor ALS2)
- Als2cl (ALS2 C-terminal like)
- Amot (angiomotin)
- Ap1ar (adaptor-related protein complex 1 associated regulatory protein)
- Armcx3 (armadillo repeat containing, X-linked 3)
- Bbs10 (Bardet-Biedl syndrome 10)
- Bbs2 (Bardet-Biedl syndrome 2)
- Bbs4 (Bardet-Biedl syndrome 4)
- Bbs7 (Bardet-Biedl syndrome 7)
- Bcl6 (BCL6, transcription repressor)
- C5h1orf94 (similar to human chromosome 1 open reading frame 94)
- Cadm3 (cell adhesion molecule 3)
- Cav1 (caveolin 1)
- Cav3 (caveolin 3)
- Cdan1 (codanin 1)
- Cdc42 (cell division cycle 42)
- Cep290 (centrosomal protein 290)
- Cfap70 (cilia and flagella associated protein 70)
- Cldn23 (claudin 23)
- Cmtm4 (CKLF-like MARVEL transmembrane domain containing 4)
- Cntln (centlein)
- Csnk1e (casein kinase 1, epsilon)
- Ctnna1 (catenin alpha 1)
- Ctnnb1 (catenin beta 1)
- Cwh43 (cell wall biogenesis 43 C-terminal homolog)
- Dhcr24 (24-dehydrocholesterol reductase)
- Diaph1 (diaphanous-related formin 1)
- Diaph2 (diaphanous-related formin 2)
- Disc1 (DISC1 scaffold protein)
- Dlg1 (discs large MAGUK scaffold protein 1)
- Drc4 (dynein regulatory complex subunit 4)
- Drd2 (dopamine receptor D2)
- Dvl2 (dishevelled segment polarity protein 2)
- Elmod1 (ELMO domain containing 1)
- Elmod3 (ELMO domain containing 3)
- Epsti1 (epithelial stromal interaction 1)
- Filip1l (filamin A interacting protein 1-like)
- Fkrp (fukutin related protein)
- Frmd6 (FERM domain containing 6)
- Ggn (gametogenetin)
- Gnat2 (G protein subunit alpha transducin 2)
- Gngt1 (G protein subunit gamma transducin 1)
- Grip1 (glutamate receptor interacting protein 1)
- Hnf1a (HNF1 homeobox A)
- Hspg2 (heparan sulfate proteoglycan 2)
- Icmt (isoprenylcysteine carboxyl methyltransferase)
- Id4 (inhibitor of DNA binding 4)
- Ift88 (intraflagellar transport 88)
- Impg2 (interphotoreceptor matrix proteoglycan 2)
- Katna1 (katanin catalytic subunit A1)
- Kcne2 (potassium voltage-gated channel subfamily E regulatory subunit 2)
- Kifap3 (kinesin-associated protein 3)
- Large1 (LARGE xylosyl- and glucuronyltransferase 1)
- Lrit3 (leucine-rich repeat, Ig-like and transmembrane domains 3)
- Lrp4 (LDL receptor related protein 4)
- Mapk8ip3 (mitogen-activated protein kinase 8 interacting protein 3)
- Mecp2 (methyl CpG binding protein 2)
- Meig1 (meiosis/spermiogenesis associated 1)
- Mlh3 (mutL homolog 3)
- Mosmo (modulator of smoothened)
- Nbea (neurobeachin)
- Ndp (norrin cystine knot growth factor NDP)
- Nedd8 (NEDD8 ubiquitin like modifier)
- Nherf1 (NHERF family PDZ scaffold protein 1)
- Nlrp5 (NLR family, pyrin domain containing 5)
- Nrcam (neuronal cell adhesion molecule)
- Optn (optineurin)
- Otog (otogelin)
- Otogl (otogelin-like)
- Pacrg (parkin coregulated)
- Padi6 (peptidyl arginine deiminase 6)
- Palm (paralemmin)
- Palm2akap2 (PALM2 and AKAP2 fusion)
- Plod3 (procollagen-lysine, 2-oxoglutarate 5-dioxygenase 3)
- Pmfbp1 (polyamine modulated factor 1 binding protein 1)
- Prrt1 (proline-rich transmembrane protein 1)
- Ran (RAN, member RAS oncogene family)
- Scml2 (Scm polycomb group protein like 2)
- Scrib (scribble planar cell polarity protein)
- Scyl1 (SCY1 like pseudokinase 1)
- Scyl3 (SCY1 like pseudokinase 3)
- Sgo2 (shugoshin 2)
- Sin3a (SIN3 transcription regulator family member A)
- Slc9a2 (solute carrier family 9 member A2)
- Spag6l (sperm associated antigen 6-like)
- Spata33 (spermatogenesis associated 33)
- Spg11 (SPG11 vesicle trafficking associated, spatacsin)
- Strc (stereocilin)
- Tmed2 (transmembrane p24 trafficking protein 2)
- Tmigd1 (transmembrane and immunoglobulin domain containing 1)
- Trpm1 (transient receptor potential cation channel, subfamily M, member 1)
- Tsc2 (TSC complex subunit 2)
- Ulk2 (unc-51 like autophagy activating kinase 2)
- Wdr72 (WD repeat domain 72)
- Wnk4 (WNK lysine deficient protein kinase 4)
- Wnt3a (Wnt family member 3A)
- Zdhhc18 (zDHHC palmitoyltransferase 18)

Genes annotated directly: involved in, IEA (11):
- Nfasc (neurofascin)
- Arfip1 (ARF interacting protein 1)
- Kif3a (kinesin family member 3a)
- Rab13 (RAB13, member RAS oncogene family)
- Ap4b1 (adaptor related protein complex 4 subunit beta 1)
- Ap4e1 (adaptor related protein complex 4 subunit epsilon 1)
- Pikfyve (phosphoinositide kinase, FYVE-type zinc finger containing)
- C2cd5 (C2 calcium-dependent domain containing 5)
- Myh1 (myosin heavy chain 1)
- Arfip2 (ARF interacting protein 2)
- Cpe (carboxypeptidase E)

Genes annotated directly: involved in, ISO (26):
Vps54, Lmna, Gja1, Odf2, Hap1, Rap2a, Ccdc120, Ccdc68, Treml4, Nr0b1, Dtnbp1, Esam, Plec, Tp53, Cracr2a, Xirp1, Rab35, Nphp1, Lamtor2, Bin3, Ercc3, Myo7a, Cby1, Ddx42, Cntnap2,
Akap1

Genes annotated directly: acts upstream of or within, ISO | involved in, ISO (5):
- Wnt5a (Wnt family member 5A)
- Ulk1 (unc-51 like autophagy activating kinase 1)
- Npm1 (nucleophosmin 1)
- Sptbn4 (spectrin, beta, non-erythrocytic 4)
- Clic5 (CLIC family member 5)

Genes annotated directly: involved in, IBA (24):
- Cask (calcium/calmodulin dependent serine protein kinase)
- Exoc8 (exocyst complex component 8)
- Odr4 (odr-4 GPCR localization factor homolog)
- Pard3 (par-3 family cell polarity regulator)
- Septin1 (septin 1)
- Septin10 (septin 10)
- Septin11 (septin 11)
- Septin12 (septin 12)
- Septin14 (septin 14)
- Septin2 (septin 2)
- Septin3 (septin 3)
- Septin4 (septin 4)
- Septin5 (septin 5)
- Septin6 (septin 6)
- Septin7 (septin 7)
- Septin8 (septin 8)
- Septin9 (septin 9)
- Sfn (stratifin)
- Ywhab (tyrosine 3-monooxygenase/tryptophan 5-monooxygenase activation protein, beta)
- Ywhae (tyrosine 3-monooxygenase/tryptophan 5-monooxygenase activation protein, epsilon)
- Ywhag (tyrosine 3-monooxygenase/tryptophan 5-monooxygenase activation protein, gamma)
- Ywhah (tyrosine 3-monooxygenase/tryptophan 5-monooxygenase activation protein, eta)
- Ywhaq (tyrosine 3-monooxygenase/tryptophan 5-monooxygenase activation protein, theta)
- Ywhaz (tyrosine 3-monooxygenase/tryptophan 5-monooxygenase activation protein, zeta)

Genes annotated directly: involved in, IEA; ISO (17):
Akain1 Axin2 Cep128 Cep250 Crocc Dmd Duoxa1 Duoxa2 Fbn1 Gga1 Itsn1 Myo6 Nin Nipbl Prr12 Stk11ip Tns4

Genes annotated directly: acts upstream of or within, ISO | involved in, IEA (4):
Bbs1, Lats2, Pals1, Lats1

Genes annotated directly: involved in, ISS; IEA; ISO (6):
Mgat3, Cacng3, Lamtor3, Ap4m1, Grid2, Sptssa

Genes annotated directly: acts upstream of or within, ISO | involved in, IBA (4):
- Akap4 (A-kinase anchoring protein 4)
- Akap3 (A-kinase anchoring protein 3)
- Akap11 (A-kinase anchoring protein 11)
- Amn (amnion associated transmembrane protein)

Shown not to apply (2):
- Apoe (apolipoprotein E)
- Apoa1 (apolipoprotein A1): acts upstream of or within, ISO
